Gene list: ube2g2
Species: Homo sapiens
Database: Harmonizome dataset GeneRIF Biological Term Annotations
Description: ubiquitin-conjugating enzyme E2G 2. The modification of proteins with ubiquitin is an important cellular mechanism for targeting abnormal or short-lived proteins for degradation. Ubiquitination involves at least three classes of enzymes: ubiquitin-activating enzymes, or E1s, ubiquitin-conjugating enzymes, or E2s, and ubiquitin-protein ligases, or E3s. This gene encodes a member of the E2 ubiquitin-conjugating enzyme family. The encoded protein shares 100% sequence identity with the mouse counterpart. This gene is ubiquitously expressed, with high expression seen in adult muscle. Three alternatively spliced transcript variants encoding distinct isoforms have been found for this gene. [provided by RefSeq, Jan 2011] (NCBI Entrez Gene Database, 7327)
Set type: biological term
Association: gene-biological term associations from literature-supported statements describing functions of genes
Measurement: association by literature curation

Genes (7):
- AMFR (autocrine motility factor receptor)
- CDKN1A (cyclin dependent kinase inhibitor 1A)
- CDT1 (chromatin licensing and DNA replication factor 1)
- UBC (ubiquitin C)
- UBE2G1 (ubiquitin conjugating enzyme E2 G1)
- UBE2G2 (ubiquitin conjugating enzyme E2 G2)
- UBE2L6 (ubiquitin conjugating enzyme E2 L6)
